regulation of centrosome duplication
Macaca mulatta, Gene Ontology annotations

Any process that modulates the frequency, rate or extent of centrosome duplication. Centrosome duplication is the replication of a centrosome, a structure comprised of a pair of centrioles and peri-centriolar material from which a microtubule spindle apparatus is organized.

Identifier: GO:0010824
Parent terms: is a regulation of centrosome cycle
Regulates: regulates centrosome duplication
Child terms with annotated genes: positive regulation of centrosome duplication (3); negative regulation of centrosome duplication (10); regulation of centriole replication (22)
Aspect: biological process
Evidence codes: IBA biological aspect of ancestor; IEA electronic annotation

Genes annotated directly: involved in, IEA (16):
- CEP120 (centrosomal protein 120)
- CEP131 (centrosomal protein 131)
- CHMP2A (charged multivesicular body protein 2A)
- CHMP2B (charged multivesicular body protein 2B)
- CHMP4B (charged multivesicular body protein 4B)
- CHMP4C (charged multivesicular body protein 4C)
- CHMP5 (charged multivesicular body protein 5)
- CHORDC1 (cysteine and histidine rich domain containing 1)
- FBXW5 (F-box and WD repeat domain containing 5)
- GEN1 (GEN1 Holliday junction 5' flap endonuclease)
- NAT10 (N-acetyltransferase 10)
- PDCD6IP (programmed cell death 6 interacting protein)
- PKHD1 (PKHD1 ciliary IPT domain containing fibrocystin/polyductin)
- SIRT1 (sirtuin 1)
- VPS4B (vacuolar protein sorting 4 homolog B)
- XRCC3 (X-ray repair cross complementing 3)

Genes annotated directly: involved in, IBA (5):
- A0A5F8A4L4
- NPM1 (nucleophosmin 1)
- A0A5F7ZSP5
- F7DC82
- A0A1D5QKR8

Further genes annotated to more specific terms (23):
SASS6, ROCK2, CPAP, PLK2, POC1B, TMEM67, ALMS1, CDK5RAP2, CENATAC, TRIM37, KAT2A, NUP62, CCDC15, CCNF, PPP1R35, SPICE1, LOC713490, C9H10orf90, KAT2B, CEP295, SAXO6, CEP76, STIL
